# regulation of membrane protein ectodomain proteolysis

Organism: Homo sapiens
Source: Harmonizome dataset GO Biological Process Annotations 2015
Set type: biological process

Any process that modulates the frequency, rate or extent of the proteolytic cleavage of transmembrane proteins and release of their ectodomain (extracellular domain). (Gene Ontology, GO_0051043)

Genes (21):
ADRA2A, IL1B, PTPN3, SNX33, TNF, TIMP1, PACSIN3, TNFRSF1B, SNX9, ADAM9, TIMP2, IFNG, FURIN, ADAM8, IL10, NRDC, TIMP3, APOE, SH3D19, GPLD1, TIMP4

Link: http://amigo.geneontology.org/amigo/term/GO:0051043
